FOXH1 (forkhead box H1)
Homo sapiens, ChEA3 tissue library, lymphatic

Content: genes co-expressed with the factor in samples of this tissue

Co-expressed genes (300):
CTD-2651B20.5 SLC25A41 RP11-435F17.1 TMPRSS12 EIF2S3B RP11-51L5.7 CTD-2192J16.24 RP11-791G16.2 NRADDP AP000721.4 PTGES3P3 CXorf58 RP3-514P16.1 RPS7P14 TRAF6P1 PABPC1P10 SLC25A6P6 RP11-510I21.1 ZNF736P8Y NCAPD2P1 RP11-215G15.4 AC020983.5 RP11-314A15.2 IGHV3OR16-12 IGHV3-52
U91328.2 AC007041.2 ASZ1 RP5-994D16.11 DDX10P2 XXBAC-B562F10.12 RP4-791C19.1 PMS2P11 CNN3P1 RNF5P1 RP11-428G5.4 RP5-935K16.2 HNRNPA1P12 AC016716.1 DMRTC1 AC012066.1 AC018755.16 RP11-680E19.1 EFCAB10 MBOAT4 CH507-42P11.1 NBPF17P RP1-303A1.1 RP11-466F5.9 STMND1
FBXW4P1 DNAAF6 CDNF ARMC3 RP11-347H15.2 RP11-1348G14.1 CHRNE AC019070.1 UFSP1 CTB-52I2.4 UBE2L5 GRAMD4P3 RP5-994D16.12 PCARE RPL12P8 RPS11P6 CTB-134H23.2 JPH4 GAPDHP1 ZNF101P2 GOLGA8S AC008268.2 GRK4 RP11-134E15.2 IL5RA
KCNJ14 DMBT1L1 RPS10P3 HSFX1 CDC20P1 JMJD7 CCDC38 DMRTC1B MSNP1 GAPDHP68 AMIGO3 LURAP1 AP3B2 PIPSL MTCO3P22 FUNDC1 SERBP1P5 RP11-729L2.2 CA14 FAM209A RP11-210K20.6 C1orf56 CIMAP1A TAS2R64P RP11-340I6.6
RP11-196G11.1 FAM27E3 LRRC4 ZNF564 KRT42P RPL21P122 BNIP3P1 SRP68 NRL IGHV3-72 KCNJ5-AS1 FXYD7 CHGB RP11-231C18.3 IGHV4-28 CCDC81 JKAMP RP5-1028K7.3 ZIM3 HSPA1L ETV2 CTD-2583A14.10 IGHV4-59 RNF39 TEFM
CYP2W1 NEK5 IGHVII-20-3 RP5-828K20.1 RP1-232L22__B.1 RP11-463D19.2 EXTL1 FGF22 UGT2A1 NPR2 SPATA20P1 PPP1R42 CALML4 RP11-47G11.2 RHCE SPATA24 AP002962.1 DUOX2 SLC22A23 FAM86B1 PHOSPHO2 TRMT10A MYCBPAP CTNND2 RP11-15G8.1
YWHAZP3 FOXRED2 RPL23AP82 GPR88 RP4-701O16.5 CLCN3P1 CTD-2554C21.1 CTD-2369P2.12 CDH15 SLC16A5 GPR173 MTND4P12 ABHD5 PRMT3 AC233755.1 MRPS12 RPS7P11 HMGN2P15 SV2C ZNF473 CCDC27 PDF RIMKLA GPX1P1 COX6B2
RP11-613M10.9 ATP1A4 RPL7P21 TRIML2 CEP19 ZNF843 CHMP4C MUC20P1 EFCC1 VN1R1 TLR8 KCNH3 GPATCH1 SHANK1 IHO1 CTD-2319I12.10 AFG1L SYCP1 ATP5MK DPP9 TMEM108 PTH1R RP11-80H18.3 ARSG MAGED4
SDHAF1 CHRNA7 LTB4R2 RP11-429O2.1 AC004386.4 RP11-960H2.1 PCDH11X AC012075.1 GSG1 SPRY3 SWSAP1 CH17-60O17.5 IGHV1-58 RP4-569D19.5 RP6-29D12.2 RP11-719N22.1 OR6D1P OR7E25P WNT6 ABHD17AP9 RP11-212J19.1 VPS25 VN1R31P POM121L13P RP11-393N21.1
ITGA2B TMEM63C VN1R66P RP11-109E12.4 TUBB1 UBTFL3 UBE2V1P10 RP11-449J3.3 RP11-715F10.6 THAP1 ZNF487 RP5-1128N12.2 PDCD6IPP1 RP11-359P18.8 XPA SLC38A7 RP11-143E21.1 RP11-98P2.1 C19orf44 XXBAC-B33L19.10 RP11-344L13.1 RP11-515C16.7 DZANK1 ABC9-43961700F1.1 MTCO1P25
CNTN2 MTND4P1 HUNK RPL9P15 HPRT1P3 KIAA1958 BAGE2 MTND5P4 AF003529.2 IGLC7 CFAP92 PRG3 GCSHP2 OR4A6P AC124944.4 RP11-313I2.13 RP13-34L8.8 CTB-134H23.3 ALG9 GTF2IRD2P1 SNRPCP1 RBM18 ABCF3 AC009060.2 PCDH20
CH507-145C22.2 ACD KCNAB1 AC079112.1 OR51N1P NIF3L1 RP11-345P4.11 MTND1P28 KRTCAP3 C12orf57 RCC2P3 LRRC37A15P LANCL3 RP11-118H4.3 ZGPAT PDK3 NFU1 DEFB112 OARD1 RP11-1003J3.1 BBC3 IGKV3D-15 RP11-408E5.6 CHP2 AP000647.3
